Set: glycoprotein biosynthetic process (GO:0009101)
Species: Caenorhabditis elegans
Database: WormEnrichr library GO Biological Process AutoRIF
Set type: genes linked to the term through PubMed papers that mention both

Genes (27):
act-2 cbd-1 ced-3 ced-7 chs-1 clr-1 dlg-1 dpy-19 egg-1 hmp-1 hmr-1 idhg-1 mbk-2 nlg-1 perm-2 perm-4 pgp-1 pgp-12 pgp-13 pgp-4 rme-1 sod-5 ttr-11 unc-40 unc-6
vab-9 wve-1
